# abnormal insulin-like growth factor I level

Organism: Mus musculus
Source: Mouse Genome Informatics, Mammalian Phenotype annotations of single-gene genotypes

anomaly in the concentration of a polypeptide hormone with growth-regulating, insulin-like, and mitogenic activities

Genes whose perturbation gives this phenotype (7):
- Arid1b (AT-rich interaction domain 1B): Arid1b<em1Hzhu>/Arid1b<+> PMID:28695822
- Slc38a3 (solute carrier family 38, member 3): Slc38a3<m1Ingm>/Slc38a3<m1Ingm> PMID:26490457
- Mex3c (mex3 RNA binding family member C): Mex3c<Gt(DD0642)Wtsi>/Mex3c<Gt(DD0642)Wtsi> PMID:22357625
- Ghrhr (growth hormone releasing hormone receptor): Ghrhr<lit>/Ghrhr<lit>
- Socs2 (suppressor of cytokine signaling 2): Socs2<tm1Wehi>/Socs2<tm1Wehi> PMID:10890450
- Il1b (interleukin 1 beta): Il1b<tm1Dch>/Il1b<tm1Dch> PMID:11549714
- St3gal4 (ST3 beta-galactoside alpha-2,3-sialyltransferase 4): St3gal4<tm1.1Bsi>/St3gal4<tm1.1Bsi> PMID:25066807

Further genes annotated to more specific terms (65):
Abcg2, Agpat1, Cdo1, Col6a1, Dhtkd1, Drd2, Duox2, Ercc1, Esr1, Esr2, Fgf21, Foxl2, Fto, Galc, Ggt1, Ghr, Ghrh, Ghsr, Gper1, Gulo, Hnf1a, Htr2c, Igf1, Il1r1, Itprid2,
Kdm3b, Lhx3, Lif, m6.11.6Djba, Mark2, Mbd5, Mtor, Ncoa3, Npy2r, Npy6r, Opa3, Pdia6, Pdyn, Phf6, Pik3r1, Pmm2, Pnpla7, Ptprs, Pyy, Rasgrf1, Rims2, Safb, Sgta, Sirt6, Slc13a1,
Slc39a14, Smpd3, Snord116, Spr, Stat3, Stat5b, Suco, Thra, Thrb, Tmem263, Tph2, Trp53, Tut4, Wfs1, Zmpste24

Identifier: MP:0008831
Synonyms: abnormal IGF-I level; abnormal IGF1 level
Parent terms: is a abnormal hormone level
Child terms with annotated genes: abnormal circulating insulin-like growth factor I level (69)
